# SUPT1

Organism: Homo sapiens
Source: Harmonizome dataset CCLE Cell Line Gene CNV Profiles
Set type: cell line
Association: gene-cell line associations by copy number variation of gene across cell lines
Measurement: copy number variation by microarray

Human T cell lymphoma cell line; established from the pleural effusion of an 8-year-old boy with T-lymphoblastic lymphoma in relapse. (BRENDA Tissue and Enzyme Source Ontology, BTO_0003582)

High copy number (32):
QTMAN, MORC1, DCP1A, LOC606724, LOC388242, BOLA2, LOC613038, SULT1A4, SULT1A3, BOLA2B, SLX1B-SULT1A4, SLX1B, SLX1A, SLX1A-SULT1A3, SMG1P2, RBFOX2, LIMK2, PCOLCE2, H6PD, SPSB1, RPS6KA2, NKX6-2, INPP5A, CFAP46, LINC00298,
DIAPH2, CPVL, KRTAP9-2, CHN2, SNORA14B, TOMM20, FHIT

Low copy number (292):
PLCB3 DNAJC4 VEGFB NUDT22 OR10G2 TRPT1 FKBP2 STIP1 FERMT3 PPP1R14B OR4E2 CLIC3 C8G PTGDS DPP7 LCN15 LCN12 LCNL1 LCN8 PAXX LCN10 SNORA17A LOC100128593 SNORA17B DIPK1B
SNHG7 LCN6 TMEM141 CCDC183-AS1 CCDC183 ZMYND19 DPH7 NSMF ENTPD8 NOXA1 ARRDC1-AS1 ARRDC1 TOGARAM1 ENTPD2 NPDC1 MAN1B1-DT UAP1L1 MAN1B1 LINC02908 FUT7 SAPCD2 ABCA2 MRPL41 PNPLA7 C5orf22
NELFB NRARP TMEM203 SSNA1 CYSRT1 NDOR1 TUBB4B SLC34A3 STPG3 TPRN ANAPC2 RNF224 RNF208 STPG3-AS1 CIMIP2A MIR126 EGFL7 AGPAT2 LRRC26 MIR3621 FBXW5 EDF1 MAMDC4 MIR4292 AJM1
RABL6 PHPT1 MIR4479 MIR4674 GRIN1 TRAF2 MIR602 EHMT1 TACR1 ADAM17 LRRTM4 MIR4279 MTMR12 GOLPH3 TNXB LOC340113 DROSHA PURPL SUB1 ZFR SNAR-G2 C19orf73 TULP2 SNRNP70 RUVBL2
CGB3 LHB LIN7B CGB7 SNAR-G1 CGB2 KCNA7 NTF4 CGB1 CGB8 CGB5 PLEKHA4 PPP1R15A TRG-AS1 PMEPA1 MIR4532 LOC340107 NPR3 PRDM9 CDH9 PMCHL1 SMARCA2 GYS1 DHDH FTL
LSP1P3 NUCB1 GUSBP1 ASAP1-IT2 BAX HRC TRPM4 PPFIA3 MIR5194 MAD2L1 GUSBP5 SMARCA5 NOAZFP IL15 PCDH18 MIR4673 RHOU CDH6 MMAA C4orf51 GYPA ELMOD2 UCP1 CLGN SMIM31
USP38 GYPE LINC00616 SLC7A11-AS1 NOCT PDZD2 HHIP HHIP-AS1 SETD7 ABCE1 LINC01095 SCOC-AS1 SCOC LSM6 TOR4A SLC7A11 RAB33B OTUD4 POU4F2 TBC1D9 TARP MGARP NDUFC1 ANAPC10 CYRIB
CDH10 GYPB SKAP1 FRMPD2 SMAD1 FREM3 CDKN2B TTC29 PCDH10 ELF2 SNAR-C5 SNAR-A12 SNAR-A13 SNAR-A1 SNAR-C2 SNAR-C1 SNAR-A2 CDH12 SMPDL3A FABP7 CLVS2 RNF217-AS1 RNU6-33P RNU6-34P CDKN2B-AS1
AMTN PROS1 DUX4L7 RNF150 LINC00499 WDR72 GAB1 SERINC1 RNF217 PRMT9 ASAP1 PRSS1 RASGRP3 EDNRA MAB21L2 OR4C11 HSF2 TMEM184C MIR4799 KHDRBS2 CTDSPL MIR548T MZT2B CACNA1B SLC10A7
PABPC4L TBX18 TNS3 NBPF15 PRSS2 NT5E NOD1 ZNF827 MAML3 MIR4643 SNORD50A SNORD50B SNHG5 SYNCRIP SNX14 GJA10 CASP8AP2 PM20D2 PNRC1 SRSF12 GABRR1 LYRM2 MDN1 MIR4464 SLC35A1
RARS2 LINC01590 RRAGD UBE2J1 AKIRIN2 SPACA1 CDC42BPA HTR1E GJB7 CGA TUBA3E GALNT13 RNGTT CNR1 MAP3K7 PKIB ORC3 SMIM8 SNORD73A CFAP206 ATG5 PRSS48 EPHA7 ANKRD6 POPDC3
RPS3A LIN28B-AS1 ZNF292 SH3D19 C6orf163 QRSL1 NOTCH1 ARHGAP10 DCLK2 SIM1 POU3F2 CRYBG1 POPDC1-AS1 PRDM1 GJA1 TSG1 TIGD4
